Organism: Homo sapiens
Source: Human Phenotype Ontology gene annotations

Genes with this phenotype in their diseases (1):
- GNAS (GNAS complex locus): McCune-Albright syndrome (ORPHA:562, occasional); McCune-Albright syndrome (OMIM:174800, 11/11)

Phenotype: Polyostotic fibrous dysplasia
Fibrous dysplasia of the bones were lesions are localized in many bones throughout of the body. Polyostotic fibrous dysplasia is a cardinal feature of McCune-Albright syndrome.
Identifier: HP:0010735
Parent terms: is a Fibrous dysplasia of bone
